# Leber congenital amaurosis 14

Organism: Rattus norvegicus
Source: Rat Genome Database disease ontology annotations
Evidence codes: ISO sequence orthology; ISS sequence or structural similarity

A Leber congenital amaurosis that has material basis in mutation in the LRAT gene on chromosome 4q31.

Genes annotated directly (2):
- Lrat (lecithin retinol acyltransferase): ISO from CTD; ISO from OMIM; ISO from ClinVar PMID:11381255; 1 more
- Abca4 (ATP binding cassette subfamily A member 4): ISO from ClinVar PMID:10958761

Identifier: DOID:0110188
Synonyms: LCA14; LRAT-RELATED CONDITION; LRAT-RELATED DISORDERS
Parent terms: is a autosomal recessive disease; is a retinitis pigmentosa; is a Leber congenital amaurosis
